pseudopodium membrane
Rattus norvegicus, Gene Ontology annotations

The portion of the plasma membrane surrounding a pseudopodium.

Identifier: GO:0031260
Parent terms: is a cell projection membrane; part of pseudopodium
Aspect: cellular component
Evidence codes: IEA electronic annotation

Genes annotated directly (1):
- Rab25 (RAB25, member RAS oncogene family): located in, IEA
